Transcription factor: ZNF266 (zinc finger protein 266)
Species: Homo sapiens
Database: ChEA3 tissue library, heart
Content: genes co-expressed with the factor in samples of this tissue

Co-expressed genes (300):
PPP4R3A, MTNAP1, THAP12, ZSCAN9, ZSCAN26, BRD8, KBTBD2, ZFP62, ZNF740, WDR48, DDX42, RYK, N4BP1, XPO7, TTC17, POLG2, FOXJ3, SF3B1, PIP4K2B, ARGLU1, CCNT2, LUC7L, CDC23, ZNF664, SUDS3,
OGT, POLR2B, RRAGB, KMT5B, ZNF146, ZNF606, POGK, MSL1, USP7, CEP95, PRP4K, OSBPL9, ZNF84, SEC24B, ZNF155, ICE1, KCTD6, PAN2, WDR19, VEZT, PPWD1, RBM23, VPS54, SUPT7L, MIS12,
AHSA2P, ZNF318, KCTD3, WTAP, TTI1, TARBP1, DMTF1, FAN1, WDR20, RCOR1, MAPK8, SACM1L, BUD13, ZBTB26, ANKRD10, ULK2, ZNF33A, TRMT11, INTS3, YTHDC1, ALG13, MAP2K4, OSGEP, CPSF7, ZNF432,
EPC2, SPIN1, DDX50, CDK5RAP3, WDR59, MBTD1, ZBTB34, RBAK, SUGP2, GUF1, DCLRE1A, CLK2, OGA, ERCC3, ZW10, ZNF329, ASNSD1, NCBP3, OXSR1, ABI2, HAT1, EIF2A, SRSF6, COX15, GPBP1,
SS18, COG3, RAD21, ZNF12, ETV3, IREB2, UPF3A, NFYA, EXOC1, LUC7L3, NAPB, SUPT20H, ZNF16, ANKMY2, ZSCAN12, ZKSCAN8, KIAA1143, ZFR, WDR75, THOC1, ANAPC5, TPP2, PIK3R4, ASXL1, ZSCAN21,
GPATCH8, ATL2, IARS2, ELF2, MTMR4, MAP3K7, SEPTIN10, ARMC8, ZNF700, ZNF211, UBTD2, ACIN1, IST1, SEPTIN8, ARMCX5, VEZF1, CGGBP1, ZFYVE9, ZNF776, RNF38, RIMKLB, CKAP5, FBXO34, NSUN5P1, LARS1,
RBM22, RBM33, WDR35, U2SURP, CRKL, SMU1, VIPAS39, EXOSC10, ZDHHC6, FBXO7, POLR3C, NUDT21, IFT88, RCBTB1, ICE2, ACTL6A, ZNF532, ZNF623, FMR1, SLC18B1, KANSL1, ZNF577, CPSF6, ZBTB5, ANAPC7,
HTATSF1, CUL2, OTUD3, RARS2, ZNF614, RBM26, NUP153, SETDB1, SIN3A, BAZ1B, HNRNPR, UBR7, ZNF317, TNKS2, ZNF7, NARS1, MED17, SETD2, UIMC1, FAM120B, ZNF207, PRPF39, ZNF587, SMC3, CTNND1,
ATF2, RBM12, C2orf68, OSBP, RNF4, CEP57, EIF5, AP3M2, GALC, CHD8, ZCCHC14, SNX5, PRORP, NR2C1, MED1, KIAA0753, ZBTB33, NCBP1, POLR3F, PPP4R1, PSME3IP1, PGBD1, COA7, NEK3, KHDC4,
AASDH, TP53BP1, ZDHHC13, EIF3L, CAPN7, ZNF134, SIKE1, TAF9B, NSUN2, ZMYM5, WDCP, SECISBP2, TOPBP1, HNRNPDL, NHLRC3, NR2C2, VPS39, LSM14A, ZNF195, NUP98, CSTF1, SAXO6, ZIK1, IPO9, YME1L1,
GDI2, GEN1, TDP2, POLR2D, TNKS, RPS24, ZBTB49, PPIL3, ANGEL2, XRCC5, HEATR6, TSR1, DCAF7, MSL2, PWWP2A, NSD3, FUBP1, ATAT1, HDAC6, ALG9, SP1, ZRANB2, FKBP15, TADA1, NOL8,
RNF170, HNRNPK, TOP2B, IPO8, ADIPOR2, RBBP4, HSDL1, FXR1, WDR5B, ERI2, RIMOC1, AGO4, BTAF1, LRPPRC, ZNF35, ZSCAN29, ZNF823, ATMIN, AP2B1, TIA1, PNISR, ESD, PRPF8, BCL9, DDX55
